Set: kinesin binding (GO:0019894)
Species: Caenorhabditis elegans
Database: WormEnrichr library GO Molecular Function GeneRIF
Set type: genes linked to the term through PubMed papers that mention both

Genes (44):
apl-1, arl-13, arl-3, arl-8, bicd-1, bmk-1, car-1, ced-10, cho-1, cls-1, cyk-4, dhc-1, dma-1, dnc-1, gei-17, gpa-3, klp-15, klp-19, klp-6, let-92, lin-2, osm-3, paa-1, ptl-1, rab-10,
rab-28, rac-2, ran-1, rho-1, rsa-1, rsa-2, spd-1, syd-2, tba-5, tbb-4, tcc-1, unc-104, unc-116, unc-14, unc-16, unc-33, unc-44, vab-8, zen-4
